Organism: Mus musculus
Source: miEAA, MNDR mature

microRNAs (4):
- mmu-miR-124-3p
- mmu-miR-132-3p
- mmu-miR-134-5p
- mmu-miR-18a-5p

microRNA set: Long-Term Synaptic Depression
